# acyl-CoA dehydrogenase activity (GO:0003995)

Organism: Caenorhabditis elegans
Source: WormEnrichr library Coexpression Predicted GO Molecular Function 2018
Set type: genes predicted for the term from their co-expression with genes already linked to it

Genes (199):
aat-4, aat-6, abce-1, abhd-3.2, abt-4, AC3.5, acaa-2, acl-7, aco-2, acox-1.1, acox-1.2, acox-1.4, acox-1.6, acox-3, adk-1, ads-1, alh-1, alh-11, alh-12, alh-3, alh-4, alh-6, amt-4, anmt-2, apy-1,
aqp-8, asb-2, asg-2, asp-1, asp-2, asp-3, asp-5, atad-3, B0303.11, B0395.3, bar-1, bcat-1, best-14, bli-3, C05C8.7, C14H10.3, C18B2.5, C26B9.5, C31H5.6, C38H2.2, C45E5.1, ceeh-2, cept-1, cest-1.2, cest-12,
cest-2.2, cpna-1, cpr-4, cpr-5, cpt-2, cpt-5, cpz-1, cpz-2, csq-1, ctl-1, ctl-2, ctsa-1.1, ctsa-1.2, ctsa-2, ctsa-3.1, cyp-33C9, cyp-35A2, daf-22, daf-9, dapk-1, dhcr-24, dhs-3, dnpp-1, dpy-18, dpyd-1,
eat-17, ech-5, eelo-2, elo-1, elo-2, elo-3, elo-6, eppl-1, etfa-1, exc-15, F09E5.3, F32H5.1, F35C8.5, F56F10.1, fard-1, fat-6, fce-1, fshr-1, gba-1, gba-4, gcp-2.1, gcst-1, ges-1, gldc-1, glt-1,
gly-4, gly-5, gly-8, gob-1, gon-1, got-1.2, gsnl-1, gst-36, gta-1, haao-1, haf-4, haf-9, him-4, hmit-1.3, hpd-1, hyl-2, inx-15, inx-16, ipgm-1, itr-1, K02F3.2, K12H4.7, kat-1, kcc-1, lev-11,
ltah-1.2, maoc-1, mct-3, mct-4, mdh-1, men-1, mop-25.1, mppa-1, mrp-3, mxl-3, nas-37, nduf-9, nep-2, nhx-2, nhx-8, nhx-9, nkb-3, nuo-5, oatr-1, pbo-4, pcp-1, pcp-2, pcp-3, pcp-4, pept-1,
pgp-3, phy-2, pmt-1, pmt-2, prdh-1, ptc-3, R07E3.1, R09F10.1, rack-1, rhr-1, sdha-1, sec-23, slc-36.2, sma-5, smd-1, spl-1, srf-3, T04B8.5, T16G12.1, tba-4, tdo-2, tnt-2, tpi-1, tps-2, trak-1,
ugt-12, ugt-16, ugt-17, ugt-21, ugt-48, ugt-58, ugt-6, ugt-65, unc-54, vglu-2, vha-11, vha-16, vha-6, wars-1, Y16B4A.2, Y32F6A.4, Y32F6B.1, Y47G6A.19, Y47G6A.5, Y7A5A.1, ZC434.9, zipt-13, zipt-2.1, ZK550.6
